Compound: Phytomenadione
Species: Homo sapiens
Database: DSigDB
Evidence: text mining of abstracts

Genes named with it (35):
- CYGB (cytoglobin): PMID 22707266, 21469766, 21553655, 24503429, 21358752, 21441645
- SLC26A1 (solute carrier family 26 member 1): PMID 24429407, 24015818, 24015818, 24015818, 24015818, 21239697
- UBIAD1 (UbiA prenyltransferase domain containing 1): PMID 24292181, 24292181, 23533172, 25051182, 24085302, 20953171
- ACE (angiotensin I converting enzyme): PMID 21188521, 23213626, 21336804, 23983245, 20598761, 22447578
- CYREN (cell cycle regulator of NHEJ): PMID 24167897, 23983245, 20832211, 20484936, 22961244
- COX8C (cytochrome c oxidase subunit 8C): PMID 20645066, 24875459, 20542543, 23298923, 22457865, 22046771
- PRSS53 (serine protease 53): PMID 22864379, 19890940, 21630005, 20585834, 24762275, 24329188
- BID (BH3 interacting domain death agonist): PMID 22386824, 21147728, 20967400, 24508420, 23179181
- F3 (coagulation factor III, tissue factor): PMID 23876750, 23993902, 24024556, 20174759, 23080365, 21165290
- IL6 (interleukin 6): PMID 22793260, 25044634, 20848459, 22906886, 22906886, 23298335
- CEACAM1 (CEA cell adhesion molecule 1): PMID 21541997, 21394493, 20237066, 21234621, 23525894, 24090644
- GAS6 (growth arrest specific 6): PMID 22516728, 22290807, 22419547, 22489224, 21155624
- TNF (tumor necrosis factor): PMID 22793260, 24594861, 21072493, 20030669, 20030669, 21837358
- PLAT (plasminogen activator, tissue type): PMID 20697046, 23721623, 19656656, 19656656, 21960573, 23331902
- MGP (matrix Gla protein): PMID 24285428, 24429407, 22516723, 23633049, 24210635, 20843764
- HLP (hyperkeratosis lenticularis perstans): PMID 22864345, 20735727, 24463058, 20135071, 22264937, 24383983
- FOXC1 (forkhead box C1): PMID 21725681, 21597330, 21304270, 20032990, 21039331, 21039331
- AFP (alpha fetoprotein): PMID 22620007, 19937994, 22975542, 21679590, 23108088, 23749928
- ALB (albumin): PMID 21393111, 23108088, 23954093, 20167683, 22697061, 24000079
- F8 (coagulation factor VIII): PMID 24968959, 23052380, 21992898, 20153025, 23447024, 22457865
- INS (insulin): PMID 20881072, 20233976, 21824384, 23001602, 23306559, 24090144
- GGCX (gamma-glutamyl carboxylase): PMID 24231026, 20368697, 20032990, 23539811, 19685220, 20510384
- F9 (coagulation factor IX): PMID 20425104, 20419336, 21747349, 23331435, 23816779, 22225856
- PTH (parathyroid hormone): PMID 20199987, 21393111, 22587658, 20177349, 20689320, 23977109
- KRT19 (keratin 19): PMID 22181559, 24742111, 24742111, 23828653, 24560251, 23771695
- CYP2C8 (cytochrome P450 family 2 subfamily C member 8): PMID 22499734, 20585834, 21423021, 24503627, 24503627, 23651023
- HYCC1 (hyccin PI4KA lipid kinase complex subunit 1): PMID 24743198, 21188521, 22941020, 21917089, 19956845
- HBB (hemoglobin subunit beta): PMID 22738664, 19912513, 22706657, 22800505, 21716688, 20211026
- F7 (coagulation factor VII): PMID 24406570, 23602147, 24251364, 23080365, 23640528, 23516010
- BTF3P11 (basic transcription factor 3 pseudogene 11): PMID 24062608, 20689320, 21402715, 21298649, 21824104
- ARSA (arylsulfatase A): PMID 23136102, 20845885, 24009224, 22690880, 24916911, 21286676
- SLC52A2 (solute carrier family 52 member 2): PMID 22041909, 21618996, 22864345, 20735727, 23530597, 23530597
- PLXNA3 (plexin A3): PMID 21193422, 19932949, 23300348, 24859362, 24259738, 21477846
- ABCA1 (ATP binding cassette subfamily A member 1): PMID 23632854, 21188521, 23959464, 24874867, 21763723
- CDT1 (chromatin licensing and DNA replication factor 1): PMID 22682209, 21125969, 22056557, 22997573, 23663291, 23663291
